Long ear
Homo sapiens, Human Phenotype Ontology gene annotations

Median longitudinal ear length greater than two SD above the mean determined by the maximal distance from the superior aspect to the inferior aspect of the external ear.

Identifier: HP:0400004
Synonyms: Long ears
Parent terms: is a Abnormal pinna morphology

Genes with this phenotype in their diseases (7):
- BORCS8 (BLOC-1 related complex subunit 8): neurodegeneration, infantile-onset, with optic atrophy and brain abnormalities (OMIM:620987, 1/4)
- DPYD (dihydropyrimidine dehydrogenase): 1p21.3 microdeletion syndrome (ORPHA:293948, very frequent)
- EED (embryonic ectoderm development): Cohen-Gibson syndrome (OMIM:617561)
- EIF5A (eukaryotic translation initiation factor 5A): Faundes-Banka syndrome (OMIM:619376, 1/7)
- KDM3B (lysine demethylase 3B): Diets-Jongmans syndrome (OMIM:618846, 9/17)
- STT3A (STT3 oligosaccharyltransferase complex catalytic subunit A): congenital disorder of glycosylation, type Iw, autosomal dominant (OMIM:619714, 2/16)
- WNT7A (Wnt family member 7A): phocomelia, Schinzel type (OMIM:276820)
